Organism: Rattus norvegicus
Source: Alliance of Genome Resources disease annotations
Evidence codes: IEA electronic annotation

Associated genes (1):
- Gp1ba (glycoprotein Ib platelet subunit alpha): implicated via orthology, IEA based on GP1BA (Hsa)

Disease: Bernard-Soulier syndrome type A2
A Bernard-Soulier syndrome characterized by autosomal dominant inheritance of mild to moderate bleeding tendency, thrombocytopenia, and an increased mean platelet size that has material basis in heterozygous mutations in the GP1BA gene on chromosome 17p.
Identifier: DOID:0111059
Synonyms: Bernard-Soulier syndrome, type A2, autosomal dominant; BSSA2
Parent terms: is a Bernard-Soulier syndrome
